Organism: Drosophila melanogaster
Source: Alliance of Genome Resources disease annotations
Evidence codes: IEA electronic annotation

Associated genes (1):
- Caf1-55 (Chromatin assembly factor 1, p55 subunit): implicated via orthology, IEA based on RBBP7 (Hsa)

Disease: X-linked spermatogenic failure 9
A spermatogenic failure that is characterized by male infertility due to nonobstructive azoospermia resulting from maturation arrest that has material basis in hemizygous mutation in the RBBP7 gene on chromosome Xp22.
Identifier: DOID:0061177
Synonyms: SPGFX9
Parent terms: is a X-linked recessive disease; is a spermatogenic failure
